Obox3
Mus musculus, miEAA, miRTarBase mature

microRNAs (4):
- mmu-miR-1892
- mmu-miR-1955-3p
- mmu-miR-450b-3p
- mmu-miR-466l-3p
